Organism: Gallus gallus
Source: miRDB v6.0
Method: targets predicted by MirTarget, scored from 50 to 100; a score above 80 is most likely real

Predicted targets, score 80 to 90 (97):
- ACSL5 (acyl-CoA synthetase long-chain family member 5)
- ADGRD1 (adhesion G protein-coupled receptor D1)
- ALMS1 (ALMS1, centrosome and basal body associated protein)
- AMOTL2 (angiomotin like 2)
- ANKRD13C (ankyrin repeat domain 13C)
- ARID5B (AT-rich interaction domain 5B)
- ARL2BP (ADP ribosylation factor like GTPase 2 binding protein)
- ARPC1A (actin related protein 2/3 complex subunit 1A)
- BTG2 (BTG anti-proliferation factor 2)
- C12orf57 (C12orf57 homolog)
- CAPN15 (calpain 15)
- CBX3 (chromobox 3)
- CCNYL1 (cyclin Y like 1)
- CHRNA8 (neuronal acetylcholine receptor subunit alpha-7-like)
- CNR1 (cannabinoid receptor 1)
- CPNE2 (copine 2)
- CTDSP1 (CTD small phosphatase 1)
- CXCR8 (C-X-C motif chemokine receptor 8)
- DAAM1 (dishevelled associated activator of morphogenesis 1)
- DAGLA (diacylglycerol lipase alpha)
- DIO1 (deiodinase, iodothyronine type I)
- DIPK1B (divergent protein kinase domain 1B)
- FAM110B (family with sequence similarity 110 member B)
- FAM46C (family with sequence similarity 46 member C)
- FREM2 (FRAS1 related extracellular matrix protein 2)
- FXYD6 (FXYD domain containing ion transport regulator 6)
- GINS3 (GINS complex subunit 3)
- GOLM1 (golgi membrane protein 1)
- GPSM2 (G protein signaling modulator 2)
- GZMK (granzyme K)
- HMGB1 (high mobility group box 1)
- INO80D (INO80 complex subunit D)
- ITFG2 (integrin alpha FG-GAP repeat containing 2)
- ITGB3 (integrin subunit beta 3)
- KCTD5 (potassium channel tetramerization domain containing 5)
- KDELC2 (KDEL motif containing 2)
- KLHL24 (kelch like family member 24)
- KLHL26 (kelch like family member 26)
- KMT5B (lysine methyltransferase 5B)
- LOC422051 (zinc finger protein 91-like)
- LOC424740 (uncharacterized LOC424740)
- LOC771552 (cytosolic phospholipase A2 epsilon-like)
- MAP3K1 (mitogen-activated protein kinase kinase kinase 1)
- MCL1 (MCL1 apoptosis regulator, BCL2 family member)
- MGA (MAX dimerization protein MGA)
- MLXIP (MLX interacting protein)
- MPC1L (mitochondrial pyruvate carrier 1-like)
- MXI1 (MAX interactor 1, dimerization protein)
- MYEF2 (myelin expression factor 2)
- MYPN (myopalladin)
- NFIB (nuclear factor I B)
- NFX1 (nuclear transcription factor, X-box binding 1)
- NKAPL (NFKB activating protein like)
- NME1 (NME/NM23 nucleoside diphosphate kinase 1)
- NOS1AP (nitric oxide synthase 1 adaptor protein)
- NR5A2 (nuclear receptor subfamily 5 group A member 2)
- NTHL1 (nth like DNA glycosylase 1)
- OPN4-1 (photopigment melanopsin-like)
- PALM2AKAP2 (PALM2-AKAP2 fusion)
- PDCD10 (programmed cell death 10)
- PHF20 (PHD finger protein 20)
- PHKA2 (phosphorylase kinase regulatory subunit alpha 2)
- PKD1 (polycystin 1, transient receptor potential channel interacting)
- PLEKHD1 (pleckstrin homology and coiled-coil domain containing D1)
- PLEKHO1 (pleckstrin homology domain containing O1)
- PLXNC1 (plexin C1)
- PPIF (peptidylprolyl isomerase F)
- PRDX3 (peroxiredoxin 3)
- PRPF38B (pre-mRNA processing factor 38B)
- PRR14L (proline rich 14-like)
- RAB11A (RAB11A, member RAS oncogene family)
- RAB11FIP2 (RAB11 family interacting protein 2)
- RAB14 (RAB14, member RAS oncogene family)
- RALY (RALY heterogeneous nuclear ribonucleoprotein)
- RFX6 (regulatory factor X6)
- RNFT2 (ring finger protein, transmembrane 2)
- SACK1F (scaffolding CK1 anchoring protein F)
- SAR1B (secretion associated Ras related GTPase 1B)
- SCAMP4 (secretory carrier membrane protein 4)
- SEC24C (SEC24 homolog C, COPII coat complex component)
- SEC63 (SEC63 homolog, protein translocation regulator)
- SERP1 (stress associated endoplasmic reticulum protein 1)
- SHISA1 (shisa like 1)
- SMYD3 (SET and MYND domain containing 3)
- SPAG6 (sperm associated antigen 6)
- SPPL2C (signal peptide peptidase like 2C)
- TEAD1 (TEA domain transcription factor 1)
- TFAP2E (transcription factor AP-2 epsilon)
- TIMM22 (translocase of inner mitochondrial membrane 22)
- TM6SF1 (transmembrane 6 superfamily member 1)
- TMEM184A (transmembrane protein 184A)
- UBE4A (ubiquitination factor E4A)
- VCAM1 (vascular cell adhesion molecule 1)
- VRK3 (vaccinia related kinase 3)
- ZBTB20 (zinc finger and BTB domain containing 20)
- ZHX3 (zinc fingers and homeoboxes 3)
- ZNF106 (zinc finger protein 106)

Predicted targets, score 90 to 100 (40):
ATRN, BBX, CELF1, CEP104, CHD7, CHIC1, DRP2, EWSR1, GALNT1, GNA12, HIVEP3, IPPK, LARP1, LRATD1, NEK6, NR1H3, NSMF, NTRK2, OFD1, PEX16, PGPEP1, PISD, RAB18, RAB30, SAMD4A,
SELENOT, SETD5, SFXN2, SMURF1, ST8SIA2, STK32C, TAB1, TARDBP, TCF7L2, TOR4A, TRAF3, TTYH3, WFS1, XKR6, ZMYM4

Transcript models since retired from RefSeq, score 80 or more (85):
- XM_001233410
- XM_004938092
- XM_004939868
- XM_004940366
- XM_004942018
- XM_004942242
- XM_004945280
- XM_004945282
- XM_004945994
- XM_004947772
- XM_004947774
- XM_004949280
- XM_004949281
- XM_004949282
- XM_004949283
- XM_004949285
- XM_004949286
- XM_015272814
- XM_015276115
- XM_015276116
- XM_015278478
- XM_015278480
- XM_015278482
- XM_015279442
- XM_015279443
- XM_015279660
- XM_015279663
- XM_015279819
- XM_015280077
- XM_015280079
- XM_015280081
- XM_015280082
- XM_015280443
- XM_015280444
- XM_015280445
- XM_015280446
- XM_015280448
- XM_015280450
- XM_015282680
- XM_015282682
- XM_015282683
- XM_015282684
- XM_015282686
- XM_015286916
- XM_015286917
- XM_015286918
- XM_015286919
- XM_015286920
- XM_015287106
- XM_015287107
- XM_015287588
- XM_015287818
- XM_015287823
- XM_015288121
- XM_015288128
- XM_015288745
- XM_015289297
- XM_015289832
- XM_015290325
- XM_015290364
- XM_015290365
- XM_015291093
- XM_015291195
- XM_015293465
- XM_015293915
- XM_015294376
- XM_015294872
- XM_015295600
- XM_015295865
- XM_015296268
- XM_015296272
- XM_015296273
- XM_015296276
- XM_015296942
- XM_015297573
- XM_015297806
- XM_015298059
- XM_015298061
- XM_015299287
- XM_015299304
- XM_015301808
- XM_415406
- XM_418870
- XM_420237
- XM_421181

microRNA: gga-miR-12286-3p
